Argas monolakensis: curated Gene Ontology annotations
Source: UniProt-GOA
Evidence codes: ISS sequence or structural similarity

copper chaperone activity (molecular function, GO:0016531)
- AM-189 (Antimicrobial peptide microplusin): enables, ISS

iron ion binding (molecular function, GO:0005506)
- AM-189: enables, ISS

metal chelating activity (molecular function, GO:0046911)
- AM-189: enables, ISS

defense response to Gram-positive bacterium (biological process, GO:0050830)
- AM-189: involved in, ISS

defense response to fungus (biological process, GO:0050832)
- AM-189: involved in, ISS

extracellular region (cellular component, GO:0005576)
- AM-189: located in, ISS
